# lysosomal membrane organization

Organism: Homo sapiens
Source: Gene Ontology annotations
Aspect: biological process
Evidence codes: IDA direct assay; IEA electronic annotation; IMP mutant phenotype; NAS non-traceable author statement

A process that is carried out at the cellular level which results in the assembly, arrangement of constituent parts, or disassembly of a lysosomal membrane. A lysosomal membrane is the lipid bilayer surrounding the lysosome and separating its contents from the cell cytoplasm.

Genes annotated directly (7):
- OSBPL11 (oxysterol binding protein like 11): involved in, IDA PMID:36071159; IEA
- OSBPL10 (oxysterol binding protein like 10): involved in, IDA PMID:36071159; IEA
- ZFYVE26 (zinc finger FYVE-type containing 26): involved in, NAS PMID:40175557
- ARF5 (ARF GTPase 5): involved in, IMP PMID:41293316
- OSBPL9 (oxysterol binding protein like 9): involved in, IDA PMID:36071159; IEA
- ATP10B (ATPase phospholipid transporting 10B (putative)): involved in, IDA PMID:32172343
- SPG11 (SPG11 vesicle trafficking associated, spatacsin): involved in, NAS PMID:40175557

Complexes and other annotated entities (2):
- OSBPL9 (oxysterol binding protein like 9): involved in, IDA PMID:36071159; IEA
- Spastizin-spatacsin complex: involved in, NAS PMID:40175557

Further genes annotated to more specific terms (12):
- CHMP1A (charged multivesicular body protein 1A)
- CHMP1B (charged multivesicular body protein 1B)
- CHMP2A (charged multivesicular body protein 2A)
- CHMP2B (charged multivesicular body protein 2B)
- CHMP3 (charged multivesicular body protein 3)
- CHMP4A (charged multivesicular body protein 4A)
- CHMP4B (charged multivesicular body protein 4B)
- CHMP4C (charged multivesicular body protein 4C)
- CHMP5 (charged multivesicular body protein 5)
- CHMP6 (charged multivesicular body protein 6)
- CHMP7 (charged multivesicular body protein 7)
- RUFY4 (RUN and FYVE domain containing 4)

Identifier: GO:0097212
Synonyms: lysosomal membrane organisation; lysosome membrane organization
Parent terms: is a membrane organization; part of lysosome organization
Child terms with annotated genes: multivesicular body-lysosome fusion (12)
